Organism: Mus musculus (genes given as human orthologs)
Source: Harmonizome dataset ChEA Transcription Factor Binding Site Profiles
Set type: transcription factor binding site profile
Association: gene-transcription factor binding site profile associations from low-throughput or high-throughput transcription factor functional studies
Measurement: association by data aggregation

Genes (868):
ESRP2 SOCS3 NRAS CYB5R3 FAM20B RBBP6 PEAR1 LY6H ZFAT SYN3 CRIPTO CORO2A NSL1 ZNF593 PLEKHA7 TTC4 ZNF546 RUBCN LRRC46 ADORA1 SH2B3 BRWD1 SLC14A2 LAD1 IRF1
PIGW NR4A2 LIAT1 BDKRB2 DIDO1 PLEKHG3 FIMP1 CA8 SLC32A1 SFRP5 WNT2B UNC5B OLIG2 WNK2 GLIS3 HGSNAT POU3F2 ZNF146 MIGA2 PRSS54 MEF2D SLC29A2 TOM1L1 RCE1 CDKN2C
EML6 MSH6 MAEA PIP5KL1 ARMC2 RAC2 MCL1 SLC12A4 LHX1 UBA1 HELB MCM9 SALL3 SNF8 TARS1 CPN2 MAN1A1 MDGA2 THOC7 EHD1 SLC26A8 HOXB4 THPO BRD2 MCOLN2
ZSCAN20 MUTYH FASTKD1 PSMC4 ABCA8 XYLT2 SMARCA1 NECAP2 ARIH1 CUEDC2 TENM4 DPP6 IER5L HOOK2 FHIP2A PPM1B PCSK9 NDE1 MICALL2 SCN4A YWHAZ RTL6 TMTC1 LBX1 PTBP1
ELMO2 DLL3 STYK1 PHF19 NRBF2 RTCA ATG10 FRAT2 PCDHB16 LIN54 UPK3B CNNM4 KIF22 NPFFR2 SUB1 ZBTB24 TRAK1 TAF1C SUOX HOXD10 SSTR3 PRR14 MYOZ3 WAC ARV1
PDGFRA CMTM7 RPS24 RPL24 HTRA1 CYP1B1 ARMC12 HAND2 TMEM54 SPATS1 MCM2 ARHGAP24 DNAAF10 SERPINF2 DUSP26 SUCLG2 HS3ST3B1 SMUG1 WT1 DPF3 SIX2 TYROBP ADRB2 ZIC5 HGH1
KRTAP13-1 ORC5 TCF3 CERS6 CHRDL2 VWA5A KCNB1 SLC30A1 NKX2-2 HERPUD1 PAX5 MFAP1 ADAM12 EPHA7 NCOA6 RAX YWHAH LRP6 EGR2 PKNOX2 NPLOC4 TRADD COX7A2 SEMA4D PFKM
DLG1 AACS SLC7A5 OCM TFAP2A XPO7 NACC2 ARID5B TMEM25 DCAF12L1 NFKBIE IGF2BP3 COL12A1 SLC14A1 PI4KA RYBP LPP GLRA4 NKX2-3 LHX2 LARP4B SPTSSA MAFB FLOT1 SCLY
GALNT17 KRT31 DLX5 G0S2 SPTB HOXC13 GNB5 TAFA4 RORA RPUSD2 TMEM39B GAB2 MECOM NCOA2 CDC123 MRAS FOXL1 TXNL1 UBA3 NAPRT UBL7 ASIC3 ZNF365 MPV17 JAM2
NACC1 COL4A3 ZSCAN10 PFKFB4 STK40 MKS1 FBXO15 ECEL1 SYN1 HOXA7 SBSPON FBXO39 ZNF18 GBX1 BAG1 RABEP2 NEMF DNAJC18 EIF4ENIF1 BARHL2 HADHA GAS7 RTN2 PLD1 CPN1
IFT20 ERGIC3 NFU1 NLN CFD SGCB ZNF286A CDK7 CDK2AP2 ADM DHRS3 FAM91A1 KRTAP13-2 PWP2 PRAMEF12 CNP TMPRSS6 HACD1 EIF1AX PKN2 MYO1G EPHX1 DEPDC1B MYCN FGFR1
FOXB2 SPSB1 LRRC2 FRS3 REST IL6ST WARS1 DCST1 RND3 TPD52L1 ATP2B2 LYPD2 HIRIP3 PNKD LDLR DHRS13 ALPG ID1 DNAJC11 SEC61A1 CCL3 SNRPB2 ZNF423 SMAP1 EPGN
KCNK9 RYR2 NUDT12 RAB7A FOXA2 SLC39A11 GTF2F1 SYNE4 DDX59 TPP2 TCF25 EIF3L NUP58 LGI1 FGA TIMELESS LRRC28 HOXC8 PDE6G AARS2 SIM1 SFTPD CBLN1 STRN FDX1
CHKA LIN28A MIER2 NDUFA5 ICAM1 H1-7 OR3A3 OPN5 PRDM1 NDST2 PSMD7 GTF3C3 APBB2 COX6A2 TRIB3 SOX21 KLK3 TNFSF11 OTOS EPB41 SIAH1 PRRT3 KRCC1 RBBP5 GAS2L1
KCNJ6 WDFY3 ANO1 RRP1B NMRAL1 SCP2 CACNA2D3 PLCD3 CABLES2 DRC7 TFCP2L1 SLC39A5 NTN5 ZFR2 ANP32B NYAP1 NR5A1 ZNF219 C19orf53 GDNF PCOLCE FEV GCKR IFITM2 ZNF503
DENND2C KAZALD1 LOC101928761 WNT7B C9orf50 BHLHE41 TMUB1 FDPS EEF1G TRIL TMED1 HOXD9 OR51I1 FREM1 BAZ2B KBTBD12 ASRGL1 EMX1 ARL4C SALL4 ALDH3B1 LYZL1 PCNX3 STAU1 PTPRU
ZFP36L1 NECTIN3 RILP CSGALNACT1 OR51E1 EOMES FOXD1 KIRREL1 GFRA4 PIM1 STAMBP SPNS1 STPG1 EMX2 RAB32 HOXD13 ELOF1 PAX9 CCNI PPP1R15B SNRPA GIPC3 PRSS23 AEN ITGAL
GNAS SLC30A7 CDC42EP2 TSKU PLLP SFR1 STEAP1 MLLT3 HMX1 DDHD1 POSTN HSPBP1 KCTD21 ADM2 LHX8 PRR14L COL8A2 NCDN PITX2 FOXC2 GALNT7 TCHHL1 PSMB8 SULF2 KHDRBS3
RASEF SPAG5 GOLPH3 LHX5 TOMM22 RECQL5 NOXA1 KDSR SMIM7 CABLES1 MRPS5 NKX1-2 LEP TSPAN32 HPX DMRT2 SLC27A2 TSPEAR FRAS1 ZFYVE19 PRKCB CCDC70 LEF1 NME1 HOXA10
LRRK1 PPM1F WSB2 ENC1 FBXL18 CPA1 HPS3 SLC7A4 XKR4 BSN ADAP2 SLC25A51 NDUFB7 JPH2 PUS1 TIMMDC1 ZNF787 NTN4 PCDHGA12 MBD3 HOXA11 C1RL TEAD1 APOBEC2 TMEM177
GATA3 BARX1 ZBTB7C CPNE5 CSRP2 CEACAM18 CLCN7 RUNX3 AXL POLQ UNC119 ASAP3 GNB2 FABP1 XPO6 DYM PRAG1 EBF1 DNAJC22 RPS6KB2 ME3 ATP5MC2 DLGAP2 FRZB FOXF1
PAX1 YIPF7 ITGA3 ESPL1 DRC5 PAX7 VAX1 HIVEP3 HACD2 LRRC14B AZIN2 YTHDF1 FKBP8 TWF1 UBE2M ORMDL3 FOXL2 BHLHE22 FOXD2 AGAP2 STAT3 ULK1 FOS TMEM229A SIRT5
SLC34A3 BLTP3B RBM3 SHC4 MED26 TPM4 FAM53B TONSL BACE1 SLC6A2 PAX6 GARRE1 NECTIN2 MEAK7 HAS2 ONECUT2 EBF2 PRKAR1B MAP3K4 RALBP1 PTP4A1 MSX1 ADIPOR2 RARG SLC30A5
SSBP4 FRMD8 TRAF4 PTH1R UBE2R2 ASXL1 POLG2 KCNJ2 SLC10A4 LAP3 KDM6B IRF2 PITX1 FUT4 SEC14L2 FBRSL1 SHC1 WDR72 ABLIM1 LRATD1 RIDA CYP51A1 TPST2 USP30 PDCD7
PRKCE MPND FAM110A RIPK1 KARS1 EPPK1 PCDH1 ADARB2 RPL3L SLC25A45 APOH NSG1 MYPOP NRP2 PCDHGA10 MXD3 CHAMP1 FEZF2 HSPA4L PTPN1 RRM2B ZIC1 GDF10 RPUSD4 GAD1
AKAP8 MCRS1 CEP128 HLX NR2F1 ATP6V1E2 DNAJC27 GABRA1 HELZ CCT8L2 DUOXA1 ALYREF ING1 STC1 NOS1AP SDK2 SHLD2 STX6 FOXD4 BRSK2 VPS28 MYCBP PLEKHF1 SMARCD2 BPIFC
HOXB13 PRICKLE1 CUX2 BCAS1 HOXB6 RETREG3 MKX TFAP2E SEMA4F BMERB1 TNNT1 CBX4 SYNCRIP ITGB4 STAT2 UPF1 CSN1S2BP MAN1A2 CERS4 SP8 ACVR1 MNDA MLLT6 HOXC12 NDUFA10
TACC2 HSPA2 TMEM44 OSTC SENP8 ZNF566 DAB2IP SLC41A2 SS18L1 OSR1 MYD88 FBF1 KREMEN2 GLYCTK GATA2 EXTL1 ARL6IP6 ACOX1 ODC1 PCDHGB5 AKAP19 AKIRIN2 NDST1 PDZK1 ALOX12
LSM14B CHLSN ALG14 OSR2 NKX2-5 FIGLA CNPPD1 ISL2 ZFAND3 TMEM134 PROX1 NFATC1 FCF1 RB1CC1 POU4F2 HOXB8 MOGAT2 RTN4IP1 STAT1 SCNM1 CSDC2 GATA6 FBN2 LYNX1 KLC4
TXNRD1 P2RY12 SHISA3 TMEM63C RAB5A AFAP1L1 ROBO4 ABHD15 ZFP36 PANK1 FAM32A CADPS2 OPRL1 GSX2 ASH2L RANGRF GRIA2 ABCA13 LDLRAP1 LAPTM4B PIP5K1C TCF7 NT5DC2 LDB1 TPT1
SELENBP1 B3GNT7 SLC6A13 CLPP RNF125 COQ7 TRARG1 SIX3 SLCO2B1 ENAM SGK2 FGF12 LHX9 COPG1 LMX1B OSBPL1A GPR35 NALCN FAM120B GRIK4 WNT6 GHRH HOXB9 SCN8A GYPC
MUC1 PRSS27 EEA1 PTF1A NFIL3 PRODH PCDH10 PAK4 HOXA3 NSMCE1 ZNF239 PTPRM ONECUT1 NR2F2 NRTN TBX2 TRMT9B GLO1 CEP170B NUP153 PCDHGB6 COIL MAN1B1 GRM8 HMGB4
FOSL2 CTSZ RPL7L1 RNASEL CACNA1F CEP112 ATF3 RUSC1 ERRFI1 SPIDR APOBEC3B SOX15 BID DRC4 ZFP57 CCDC80 GNS SLC4A3 ATOH8 MCF2 NASP RGS5 IL16 PDGFB TRMT2A
RLIM B3GAT1 EMB WIF1 TNFSF9 LSM4 HOXC6 ANKRD24 DOLK FAM3B FANCC BHLHA15 GLB1 ATP11A GSTCD PIGL RNF166 LY6G6E VWC2 SECISBP2 TMEM86A STAMBPL1 POU4F3 IPO9 TMEM132E
NPAS3 VPS11 STK3 C9orf78 KCNK2 IKZF1 FBXO7 SFRP1 SRXN1 SMAD2 GTPBP6 SCG2 DEFB119 NOL11 TBK1 TOMM7 COL27A1 GTF2A2

Gene set: STAT3-19079543-MESC-mouse
Study: PMID:19079543
